microRNA set: multicellular organismal homeostasis
Species: Mus musculus
Database: miEAA, miRPathDB GO Biological process mature

microRNAs (13):
- mmu-miR-1191b-3p
- mmu-miR-1224-5p
- mmu-miR-130a-3p
- mmu-miR-130b-3p
- mmu-miR-142a-5p
- mmu-miR-151-3p
- mmu-miR-206-3p
- mmu-miR-301a-3p
- mmu-miR-3079-5p
- mmu-miR-34b-3p
- mmu-miR-378b
- mmu-miR-463-3p
- mmu-miR-7650-3p
